# leukotriene D4 biosynthetic process

Organism: Sus scrofa
Source: Gene Ontology annotations
Aspect: biological process
Evidence codes: IEA electronic annotation

The chemical reactions and pathways resulting in the formation of leukotriene D4.

Genes annotated directly (1):
- GGT5 (gamma-glutamyltransferase 5): involved in, IEA

Identifier: GO:1901750
Synonyms: leukotriene D4 anabolism; leukotriene D4 biosynthesis; leukotriene D4 formation; leukotriene D4 synthesis
Parent terms: is a leukotriene biosynthetic process; is a sulfur compound biosynthetic process; is a fatty acid derivative biosynthetic process
